hemivertebra
Mus musculus, Mouse Genome Informatics, Mammalian Phenotype annotations of single-gene genotypes

a congenital malformation of the spine in which only half of a vertebral body develops

Identifier: MP:0008832
Synonyms: hemi-vertebra; hemi-vertebrae; hemivertebrae
Parent terms: is a abnormal vertebrae morphology
Child terms with annotated genes: caudal hemivertebra (2)

Genes whose perturbation gives this phenotype (5):
- Lrp6 (low density lipoprotein receptor-related protein 6): Lrp6<Cd>/Lrp6<Cd> PMID:16126904
- Meox1 (mesenchyme homeobox 1): Meox1<tm1Bmk>/Meox1<tm1Bmk> PMID:12925591; Meox1<Tg(Mx1-TAX)2627Arnh>/Meox1<Tg(Mx1-TAX)2627Arnh> PMID:12925591
- Pofut1 (protein O-fucosyltransferase 1): Pofut1<cax>/Pofut1<cax> PMID:19161597
- Rf (rib fusion): Rf/Rf<+>
- Wbp11 (WW domain binding protein 11): Wbp11<em1Gcha>/Wbp11<+> PMID:33276377

Further genes annotated to more specific terms (2):
- Knk
- Npr3 (natriuretic peptide receptor 3)
